# formate-tetrahydrofolate ligase activity

Organism: Rattus norvegicus
Source: Gene Ontology annotations
Aspect: molecular function
Evidence codes: IEA electronic annotation; ISO sequence orthology; ISS sequence or structural similarity

Catalysis of the reaction: ATP + formate + tetrahydrofolate = ADP + phosphate + 10-formyltetrahydrofolate.

Genes annotated directly (3):
- Mthfd1 (methylenetetrahydrofolate dehydrogenase, cyclohydrolase and formyltetrahydrofolate synthetase 1): enables, IEA; ISS; ISO
- Mthfd1-ps1 (methylenetetrahydrofolate dehydrogenase, cyclohydrolase and formyltetrahydrofolate synthetase 1, pseudogene 1): enables, IEA; ISS; ISO
- Mthfd1l (methylenetetrahydrofolate dehydrogenase (NADP+ dependent) 1-like): enables, IEA; ISO

Identifier: GO:0004329
Synonyms: 10-formyl-THF synthetase activity
Parent terms: is a ligase activity, forming carbon-nitrogen bonds
